Organism: Homo sapiens
Source: Harmonizome dataset HMDB Metabolites of Enzymes
Set type: metabolite
Association: protein-metabolite associations by manual literature curation
Measurement: association by literature curation

Genes (39):
B3GALT5, B3GNT5, CD1A, CD1B, CD1C, CD1D, CD1E, CPTP, GBA2, GBGT1, GLTP, GLTPD2, GM2A, GPAA1, LBP, NPC2, PIGA, PIGB, PIGC, PIGF, PIGG, PIGH, PIGK, PIGL, PIGM,
PIGN, PIGO, PIGP, PIGQ, PIGS, PIGT, PIGU, PIGV, PIGW, PIGX, PIGY, PIGZ, PLEKHA8, PLEKHA8P1

Set: Ganglioside GD3 (d18:0/16:0)
Link: http://www.hmdb.ca/metabolites/HMDB11858
